glutamate-gated calcium ion channel activity
Arabidopsis thaliana, Gene Ontology annotations

Enables the transmembrane transfer of a calcium ion by a channel that opens when glutamate has been bound by the channel complex or one of its constituent parts.

Identifier: GO:0022849
Parent terms: is a glutamate-gated receptor activity; is a ligand-gated calcium channel activity
Aspect: molecular function
Evidence codes: IMP mutant phenotype

Genes annotated directly (1):
- GLR3.3 (glutamate receptor 3.3): enables, IMP PMID:36796359
